# MP_INCREASED_OR_ABSENT_DISTORTION_PRODUCT_OTOACOUSTIC_EMISSION_THRESHOLD

Organism: Mus musculus
Source: MSigDB 2026.2.Mm, Mammalian Phenotype Ontology

elevation in the sound pressure required to evoke distortion product emission signal reliably above the noise noise level or failure to evoke a response at the highest sound pressue tested

Members (14):
Atp2b2, Baiap2l2, Cib2, Gabrb3, Kcnma1, Lrig1, Mpzl2, Ntrk2, Osbpl2, Plscr5, Pou4f3, Thrb, Tnfrsf11b, Tshr

Exact source: MP:0014406
